Organism: Homo sapiens
Source: miEAA, miRTarBase mature

microRNAs (1):
hsa-miR-193b-3p

microRNA set: MAP7D3
